Organism: Bos taurus
Source: Gene Ontology annotations
Aspect: biological process
Evidence codes: IEA electronic annotation

Genes annotated directly (1):
- SCARB2 (scavenger receptor class B member 2): involved in, IEA

Further genes annotated to more specific terms (27):
- EP300 (E1A binding protein p300)
- ALDOB (aldolase, fructose-bisphosphate B)
- FLCN (folliculin)
- ACTN3 (actinin alpha 3)
- PRKACA (protein kinase cAMP-activated catalytic subunit alpha)
- PRKAG2 (protein kinase AMP-activated non-catalytic subunit gamma 2)
- PRKAG3 (protein kinase AMP-activated non-catalytic subunit gamma 3)
- MLXIPL (MLX interacting protein like)
- FBP1 (fructose-bisphosphatase 1)
- TRIM63 (tripartite motif containing 63)
- IGF1 (insulin like growth factor 1)
- JMJD8 (jumonji domain containing 8)
- HIF1A (hypoxia inducible factor 1 subunit alpha)
- OGT (O-linked N-acetylglucosamine (GlcNAc) transferase)
- SRC (SRC proto-oncogene, non-receptor tyrosine kinase)
- PHKA1 (phosphorylase kinase regulatory subunit alpha 1)
- PFKFB1 (6-phosphofructo-2-kinase/fructose-2,6-biphosphatase 1)
- EIF6 (eukaryotic translation initiation factor 6)
- PRXL2C (peroxiredoxin like 2C)
- PPP2CA (protein phosphatase 2 catalytic subunit alpha)
- NCOR1 (nuclear receptor corepressor 1)
- SLC2A6 (solute carrier family 2 member 6)
- SIRT6 (sirtuin 6)
- TIGAR (TP53 induced glycolysis regulatory phosphatase)
- PPP1R3B (protein phosphatase 1 regulatory subunit 3B)
- PRKAG1 (protein kinase AMP-activated non-catalytic subunit gamma 1)
- ARL2 (ADP ribosylation factor like GTPase 2)

GO term: regulation of carbohydrate catabolic process
Any process that modulates the frequency, rate, or extent of the chemical reactions and pathways resulting in the breakdown of carbohydrates.
Identifier: GO:0043470
Parent terms: is a regulation of carbohydrate metabolic process; is a regulation of catabolic process
Regulates: regulates carbohydrate catabolic process
Child terms with annotated genes: regulation of glycogen catabolic process (2); regulation of glycolytic process (24); regulation of pentose-phosphate shunt (2)
